Organism: Homo sapiens
Source: miEAA, NPInter precursor

microRNAs (3):
hsa-mir-99b, hsa-mir-30c-1, hsa-mir-99a

microRNA set: KIAA1109
